# GOMF_PROTEIN_SERINE_THREONINE_KINASE_BINDING

Organism: Homo sapiens
Source: MSigDB 2026.2.Hs, GO molecular function

protein serine/threonine kinase binding

Members (30):
APP, AXIN1, BACE1, CAB39, CCDC102B, CDC25C, CDC6, CDKN1A, DAZAP2, DNAJB2, FERMT2, FOXM1, IRF5, MAP3K7, MAPK8, MAPRE1, MAPRE3, MAVS, MCRS1, NAIP, PRKCH, PYDC1, RIPK1, RIPK3, SLC12A1,
SLC12A2, SLC12A3, STING1, VHL, XIAP

Exact source: GO:0120283
